Organism: Homo sapiens
Source: Harmonizome dataset GO Molecular Function Annotations 2015
Set type: molecular function

Genes (100):
- ATP12A (ATPase H+/K+ transporting non-gastric alpha2 subunit)
- ATP4A (ATPase H+/K+ transporting subunit alpha)
- ATP4B (ATPase H+/K+ transporting subunit beta)
- ATP5F1A (ATP synthase F1 subunit alpha)
- ATP5F1B (ATP synthase F1 subunit beta)
- ATP5F1C (ATP synthase F1 subunit gamma)
- ATP5F1D (ATP synthase F1 subunit delta)
- ATP5F1E (ATP synthase F1 subunit epsilon)
- ATP5MC1 (ATP synthase membrane subunit c locus 1)
- ATP5MC2 (ATP synthase membrane subunit c locus 2)
- ATP5MC3 (ATP synthase membrane subunit c locus 3)
- ATP5ME (ATP synthase membrane subunit e)
- ATP5MG (ATP synthase membrane subunit g)
- ATP5MGL (ATP synthase membrane subunit g like)
- ATP5PB (ATP synthase peripheral stalk-membrane subunit b)
- ATP5PD (ATP synthase peripheral stalk subunit d)
- ATP5PF (ATP synthase peripheral stalk subunit F6)
- ATP5PO (ATP synthase peripheral stalk subunit OSCP)
- ATP6AP1 (ATPase H+ transporting accessory protein 1)
- ATP6AP1L (ATPase H+ transporting accessory protein 1 like (pseudogene))
- ATP6V0A1 (ATPase H+ transporting V0 subunit a1)
- ATP6V0A2 (ATPase H+ transporting V0 subunit a2)
- ATP6V0A4 (ATPase H+ transporting V0 subunit a4)
- ATP6V0B (ATPase H+ transporting V0 subunit b)
- ATP6V0C (ATPase H+ transporting V0 subunit c)
- ATP6V0D1 (ATPase H+ transporting V0 subunit d1)
- ATP6V0D2 (ATPase H+ transporting V0 subunit d2)
- ATP6V0E1 (ATPase H+ transporting V0 subunit e1)
- ATP6V0E2 (ATPase H+ transporting V0 subunit e2)
- ATP6V1A (ATPase H+ transporting V1 subunit A)
- ATP6V1B1 (ATPase H+ transporting V1 subunit B1)
- ATP6V1B2 (ATPase H+ transporting V1 subunit B2)
- ATP6V1C1 (ATPase H+ transporting V1 subunit C1)
- ATP6V1C2 (ATPase H+ transporting V1 subunit C2)
- ATP6V1E1 (ATPase H+ transporting V1 subunit E1)
- ATP6V1E2 (ATPase H+ transporting V1 subunit E2)
- ATP6V1F (ATPase H+ transporting V1 subunit F)
- ATP6V1G1 (ATPase H+ transporting V1 subunit G1)
- ATP6V1G2 (ATPase H+ transporting V1 subunit G2)
- ATP6V1G3 (ATPase H+ transporting V1 subunit G3)
- ATP6V1H (ATPase H+ transporting V1 subunit H)
- COA6 (cytochrome c oxidase assembly factor 6)
- COX10 (cytochrome c oxidase assembly factor heme A:farnesyltransferase COX10)
- COX11 (cytochrome c oxidase copper chaperone COX11)
- COX15 (cytochrome c oxidase assembly factor COX15)
- COX4I1 (cytochrome c oxidase subunit 4I1)
- COX4I2 (cytochrome c oxidase subunit 4I2)
- COX5A (cytochrome c oxidase subunit 5A)
- COX5B (cytochrome c oxidase subunit 5B)
- COX6A1 (cytochrome c oxidase subunit 6A1)
- COX6A2 (cytochrome c oxidase subunit 6A2)
- COX6B1 (cytochrome c oxidase subunit 6B1)
- COX6B2 (cytochrome c oxidase subunit 6B2)
- COX6C (cytochrome c oxidase subunit 6C)
- COX7A1 (cytochrome c oxidase subunit 7A1)
- COX7A2 (cytochrome c oxidase subunit 7A2)
- COX7A2L (cytochrome c oxidase subunit 7A2 like)
- COX7B (cytochrome c oxidase subunit 7B)
- COX7B2 (cytochrome c oxidase subunit 7B2)
- COX7C (cytochrome c oxidase subunit 7C)
- COX8A (cytochrome c oxidase subunit 8A)
- COX8C (cytochrome c oxidase subunit 8C)
- COXFA4 (cytochrome c oxidase associated subunit FA4)
- CYB5A (cytochrome b5 type A)
- DMAC2L (distal membrane arm assembly component 2 like)
- MT-ATP6 (mitochondrially encoded ATP synthase 6)
- MT-ATP8 (mitochondrially encoded ATP synthase 8)
- MT-CO1 (mitochondrially encoded cytochrome c oxidase I)
- MT-CO2 (mitochondrially encoded cytochrome c oxidase II)
- MT-CO3 (mitochondrially encoded cytochrome c oxidase III)
- MT-CYB (mitochondrially encoded cytochrome b)
- NNT (nicotinamide nucleotide transhydrogenase)
- SLC11A1 (solute carrier family 11 member 1)
- SLC11A2 (solute carrier family 11 member 2)
- SLC36A1 (solute carrier family 36 member 1)
- SLC36A2 (solute carrier family 36 member 2)
- SLC36A3 (solute carrier family 36 member 3)
- SLC47A1 (solute carrier family 47 member 1)
- SLC9A1 (solute carrier family 9 member A1)
- SLC9A2 (solute carrier family 9 member A2)
- SLC9A3 (solute carrier family 9 member A3)
- SLC9A4 (solute carrier family 9 member A4)
- SLC9A5 (solute carrier family 9 member A5)
- SLC9A6 (solute carrier family 9 member A6)
- SLC9A7 (solute carrier family 9 member A7)
- SLC9A8 (solute carrier family 9 member A8)
- SLC9A9 (solute carrier family 9 member A9)
- SLC9B1 (solute carrier family 9 member B1)
- SLC9B2 (solute carrier family 9 member B2)
- SLC9C1 (solute carrier family 9 member C1)
- SLC9C2 (solute carrier family 9 member C2 (putative))
- SLC9D1 (solute carrier family 9 member D1)
- SURF1 (SURF1 cytochrome c oxidase assembly factor)
- TCIRG1 (T cell immune regulator 1, ATPase H+ transporting V0 subunit a3)
- UQCR10 (ubiquinol-cytochrome c reductase, complex III subunit X)
- UQCR11 (ubiquinol-cytochrome c reductase, complex III subunit XI)
- UQCRC1 (ubiquinol-cytochrome c reductase core protein 1)
- UQCRFS1 (ubiquinol-cytochrome c reductase, Rieske iron-sulfur polypeptide 1)
- UQCRH (ubiquinol-cytochrome c reductase hinge protein)
- UQCRQ (ubiquinol-cytochrome c reductase complex III subunit VII)

Set: hydrogen ion transmembrane transporter activity
Catalysis of the transfer of hydrogen ions from one side of a membrane to the other. (Gene Ontology, GO_0015078)
Link: http://amigo.geneontology.org/amigo/term/GO:0015078
